# PD228902

Organism: Homo sapiens
Source: Probes & Drugs

Targets (4):
- CYP2C19 (cytochrome P450 family 2 subfamily C member 19): biochemical pActivity 4.8
- CYP1A2 (cytochrome P450 family 1 subfamily A member 2): biochemical pActivity 5.75
- CYP2C9 (cytochrome P450 family 2 subfamily C member 9): biochemical pActivity 4.85
- ALDH1A1 (aldehyde dehydrogenase 1 family member A1): biochemical pActivity 5.35
